Organism: Homo sapiens
Source: Enrichr library Rummagene transcription factors
Set type: gene sets mined from supplementary tables of open-access papers
Resource: https://rummagene.com/

Genes (78):
ADCK5, ADORA2B, AGTRAP, AP1G2, APC2, BAAT, BCKDHB, BMP4, BRME1, C2CD4B, CCDC34, CCT3, CD99L2, CLDN2, CYP2S1, DRC12, DZIP3, EPHX2, EXOC3L4, FAAP100, FAH, FBXO9, FCGBP, FDPS, FNDC4,
FOXRED1, GCNT3, GDPGP1, GMPPA, GPR162, HSD17B4, IFIT1, IFIT1B, KCNJ8, KCTD18, KRTAP19-1, LMNTD2, MAP2K6, MAP4K2, MNS1, MYO3B, MYOM3, NAT1, NAT2, NLE1, NOA1, NTNG2, NUDT18, PAFAH1B3, PBLD,
PCSK1, PCYT2, PDLIM1, PEX11B, PLEKHG4, PON3, PRKD1, PTOV1, RHPN1, RIBC2, RITA1, SELENBP1, SGK2, SIDT2, SKIDA1, SLC22A3, SLC38A6, STAT4, SYT12, SYT3, TBXAS1, THRA, TLE6, TMEM37, TMEM80,
UGT1A6, USP9X, VASH1

Gene list: PMC3712200-584604.f1.pdf-43-THYN1 THYN1
Study: PMC3712200
